Organism: Homo sapiens
Source: Enrichr library Rare Diseases AutoRIF Gene Lists
Set type: genes associated with a disease
Resource: https://amp.pharm.mssm.edu/geneshot/

Genes (10):
- PAFAH1B1 (platelet activating factor acetylhydrolase 1b regulatory subunit 1)
- RARA (retinoic acid receptor alpha)
- DOC2B (double C2 domain beta)
- RAI1 (retinoic acid induced 1)
- PMP22 (peripheral myelin protein 22)
- C2 (complement C2)
- SMS (spermine synthase)
- YWHAE (tyrosine 3-monooxygenase/tryptophan 5-monooxygenase activation protein epsilon)
- TP53 (tumor protein p53)
- RPH3AL (rabphilin 3A like (without C2 domains))

Gene list: Chromosome 17 trisomy 17p
